# Prolonged miniature endplate currents

Organism: Homo sapiens
Source: Human Phenotype Ontology gene annotations

An abnormal prolongation of the miniature endplate potentials, i.e. the postsynaptic response to transmitter released from an individual vesicle at the neuromuscular junction.

Genes with this phenotype in their diseases (5):
- CHRNA1 (cholinergic receptor nicotinic alpha 1 subunit): myasthenic syndrome, congenital, 1A, slow-channel (OMIM:601462)
- CHRND (cholinergic receptor nicotinic delta subunit): congenital myasthenic syndrome 3A (OMIM:616321, 1/1)
- COL13A1 (collagen type XIII alpha 1 chain): Synaptic congenital myasthenic syndrome (ORPHA:98915, frequent)
- COLQ (collagen like tail subunit of asymmetric acetylcholinesterase): Synaptic congenital myasthenic syndrome (ORPHA:98915, frequent); congenital myasthenic syndrome 5 (OMIM:603034)
- LAMB2 (laminin subunit beta 2): Synaptic congenital myasthenic syndrome (ORPHA:98915, frequent)

Identifier: HP:0003436
Synonyms: Prolonged MEPC; Prolonged MEPP; Prolonged miniature endplate potentials
Parent terms: is a Abnormal synaptic transmission at the neuromuscular junction
